ZNF346 (zinc finger protein 346)
Homo sapiens, ChEA3 tissue library, adipose

Content: genes co-expressed with the factor in samples of this tissue

Co-expressed genes (300):
CABYR, FIP1L1, ZNF221, CHD4, MORN1, RFT1, PKNOX1, TG, ZNF74, GNL3L, SWSAP1, TTLL11, SMARCA4, SLC4A1AP, MDH1B, DRP2, TRAF3IP2, ZSCAN20, ZNF852, QPCTL, PRPF4, HSF2BP, PPP1R3F, EVC2, DCP1B,
ZFP82, TMEM234, MARK4, CHURC1-FNTB, THOC5, ABCB9, CCDC62, RP11-468E2.4, GS1-124K5.2, B3GALNT2, CFAP20DC, LRRC56, ZNF764, AP3B1, SPA17, POLR3D, CTD-2583A14.10, HAUS8, CEACAM5, GLIS1, WDR83, DEPDC5, SMARCC1, WNK3, ZRANB3,
RP11-244H3.4, MTCL3, FAM161A, AC068533.7, GALK2, NME6, ZNF250, RASAL1, ZNF576, SMIM5, TERF2, PHTF1, TTLL4, IPPK, TRIM11, MED17, CCDC163, CCDC157, RIBC1, CFAP65, YWHABP2, CANX, PRMT1, AC002310.11, RDH13,
PMF1-BGLAP, CDAN1, PES1, C19orf47, ZFP64, TMEM40, DDX10, AIRE, TRIM32, ZNF282, KRT77, ZNF622, LRWD1, PDCD11, DHX40P1, HAGHL, TONSL, DDX54, PARN, HDAC8, DNAJC16, KDM1A, EMC1, SLC16A4, PPIB,
LIPT2, LENG1, CACNB3, YARS1, TM9SF4, ZBTB49, FRRS1, POLR3A, SLC12A2, KRABD1, CFAP57, SART3, DLGAP3, TDP1, HROB, MAEL, INMT-MINDY4, PSORS1C1, PCSK4, AK7, AC002985.3, DEAF1, ENOX1, NT5C3AP1, ATP8B3,
GAL3ST1, DHRS13, C8G, TBATA, RPL28, ATP5MF-PTCD1, TMPRSS4, VCP, HHAT, INTS4, RP5-874C20.8, MROH2B, GTF3C1, SPEM1, RP11-169K16.8, RP11-762I7.5, EIF4G1, MPO, EYA3, KRT17P5, C6orf118, WFDC9, ENDOV, DNAJC6, ARPC4-TTLL3,
CDK20, SUGCT, CTD-2026G22.1, ABLIM2, ECD, CDKN3, PRRG2, OGFOD1, RP3-369A17.6, PYDC1, LRRC27, ZNF530, ZNF225, SAP130, INTS8, RNF183, SYS1-DBNDD2, AREL1, AC007192.4, ZNF283, VASP, RNF111, HYLS1, NHEJ1, CATSPER3,
TCN1, MTMR14, CPSF4L, FGGY, CLCN2, C12orf43, ZNF45, GMEB1, SCLT1, ZNF619, LY75-CD302, ZNF222, CAPRIN1, GYPA, EPN1, SPICE1, PIGO, CELSR3, RTKN, XPO5, TGS1, OIP5, MPP4, TP53BP1, USP11,
SRPK1, MSANTD3-TMEFF1, ZDHHC9, CATSPER2P1, ZIM2, FBXO42, PEDS1, TP53, ADGRF2P, FDXACB1, C2orf72, YRDC, PTPN5, NICN1, DNAJA3, RP11-1365D11.1, VRK1, POLR1A, MAPKAPK2, YBX3, CEP85, C16orf95, MRPS22, ZNF846, PAFAH1B3,
CTB-50L17.10, UBE4B, EPX, SNIP1, APOBEC3H, GMDS, LARS1, THOP1, APC2, MPI, RP11-286N22.8, PPAN, LYPD3, IL1RAP, NLRP6, NUP93, SMAGP, ATRIP, PAXIP1, VWA2, ELFN1, KDM1B, WASF1, TMEM38A, PABIR3,
ZSWIM5, DCPS, RPH3A, MRPL17, CHAF1B, RRP36, GART, CEP76, PRCC, RBM11, RSPO2, INTS9, BAIAP2, SFXN5, URB1, ANKRD17, HYAL3, CNOT10, CCNB1IP1, RBAK-RBAKDN, LYLDT1, GPSM1, FKRP, AC008074.1, PUSL1,
MAP4K4, METAP1, HUS1, CCDC24, THRAP3, MTOR, TBC1D22B, ELL3, AP2A1, SHROOM2, AQP7P3, MPP2, CCDC167, SAAL1, CFAP263, SPAG4, ATG16L1, TEX10, ZFP37, ZNF236, KIF3C, PSME3, PROSER2, PACSIN3, PLEKHA4
